BIOCARTA_CDC25_PATHWAY
Homo sapiens, MSigDB C2, Enrichment Map gene sets

Genes (6):
- ATM (ATM serine/threonine kinase)
- CDC25B (cell division cycle 25B)
- CDK1 (cyclin dependent kinase 1)
- CHEK1 (checkpoint kinase 1)
- MYT1 (myelin transcription factor 1)
- WEE1 (WEE1 G2 checkpoint kinase)
